Organism: Homo sapiens
Source: miEAA, NPInter mature

microRNAs (1):
hsa-miR-301b-3p

microRNA set: R3HDM4
